Organism: Mus musculus (genes given as human orthologs)
Source: Harmonizome dataset MPO Gene-Phenotype Associations
Set type: phenotype
Association: gene-phenotype associations from phenotyping studies of knockout mice
Measurement: association by various assays depending on phenotype

Genes (17):
- ATP4A (ATPase H+/K+ transporting subunit alpha)
- SLC40A1 (solute carrier family 40 member 1)
- PICALM (phosphatidylinositol binding clathrin assembly protein)
- TFRC (transferrin receptor)
- SPTA1 (spectrin alpha, erythrocytic 1)
- TF (transferrin)
- IL10 (interleukin 10)
- POLG (DNA polymerase gamma, catalytic subunit)
- STEAP3 (STEAP3 metalloreductase)
- FECH (ferrochelatase)
- TRAF6 (TNF receptor associated factor 6)
- NCKAP1L (NCK associated protein 1 like)
- HEPH (hephaestin)
- EXOC6 (exocyst complex component 6)
- SLC11A2 (solute carrier family 11 member 2)
- ANK1 (ankyrin 1)
- UROS (uroporphyrinogen III synthase)

Gene list: hypochromic anemia
Link: http://www.informatics.jax.org/searches/Phat.cgi?id=MP:0008387
